Methotrexate
Homo sapiens, Harmonizome dataset HMDB Metabolites of Enzymes

A pteridine that has formula C20H22N8O5. (Chemical Entities of Biological Interest Ontology, CHEBI_44185)

Link: http://www.hmdb.ca/metabolites/HMDB14703
Set type: metabolite
Association: protein-metabolite associations by manual literature curation
Measurement: association by literature curation

Genes (25):
ABCB1, ABCC1, ABCC11, ABCC2, ABCC3, ABCC4, ABCG2, AOX1, ATIC, DHFR, FPGS, GGH, MTHFR, PGD, SLC16A1, SLC22A11, SLC22A6, SLC22A7, SLC46A1, SLCO1A2, SLCO1B1, SLCO1B3, SLCO1C1, SLCO3A1, TYMS
